Organism: Homo sapiens
Source: ChEA3 tissue library, lymphatic
Content: genes co-expressed with the factor in samples of this tissue

Co-expressed genes (300):
SPATA31D2P, RP11-19P22.7, DEFB112, AC152010.1, OR6D1P, ARAFP2, RCC2P3, UBTFL3, MTATP6P18, AC012075.1, RP11-960H2.1, RP11-429O2.1, RHBDF1P1, RP11-719N22.1, RP11-212J19.1, RP6-29D12.2, XXBAC-B33L19.10, RP11-1003J3.1, AC079112.1, RP11-300I6.5, RP11-325E14.2, OR7E25P, ABHD17AP9, OR1E3, IQCF4P,
AC124944.4, RP11-692E14.1, RP11-98P2.1, RP11-1149M3.2, RP5-1128N12.2, RP11-109E12.4, MTND4P1, ABC9-43961700F1.1, RP11-393N21.1, GRXCR2, RP11-143E21.1, POM121L13P, VN1R31P, RP11-359P18.8, OR51N1P, CH507-145C22.2, UBE2V1P10, VN1R66P, RP11-715F10.6, RP11-449J3.3, RP13-34L8.8, RP11-345P4.11, RP11-515C16.7, OR10P1, SNRPCP1,
HPRT1P3, RP11-344L13.1, GCSHP2, RP11-313I2.13, KRT127P, OR4A6P, RP11-80F22.8, RPL9P15, PPP6R2P1, AF003529.2, MTND5P4, CEND1P1, RP11-361M4.1, RP11-554D14.1, MTND1P28, RP11-75A9.1, CABYRP1, KRASP1, GLUD1P9, RP11-118H4.3, RP11-163O19.1, RP11-408E5.6, CKBP1, NEU2, RP11-15E1.4,
NPAP1P7, RP11-438O11.1, AP000647.3, RP11-702C7.2, MTND5P31, RP11-493E3.2, SMC4P1, RP11-111A24.2, AC009477.7, RP11-343B22.2, RP11-380I10.3, TRIM51JP, SPANXN1, SPATA31E2P, RPS26P43, SPANXA1, SPANXA2, RP11-710E1.1, RBM22P13, FAM47DP, ZACNP1, RP5-1024G6.9, MTCYBP27, RP11-696N14.3, RAP1BP2,
RP11-448N11.2, ZNF877P, PPP1R8P1, OR52X1P, CTB-63M22.1, CYP2A7P1, DYNLL1P6, OR7A15P, WBP1LP6, RP11-18O11.2, UBE2DNL, TEKTL1, HNRNPDLP2, FAM220BP, AC013269.5, GPR139, OR9K2, RP11-565H13.3, RP11-38O14.5, CBY2, RP3-474G15.1, OR10S1, AC005034.2, IGHVIII-2-1, RP11-241F15.5,
KRTAP10-3, RP11-467D10.2, RPL26P3, RP11-351N4.4, RPS12P21, SAGE3P, KRT18P8, RP11-89B16.2, RP5-901A4.4, OR10G6, KRT26, AKR1B1P4, USP17L11, RP11-203F10.1, AHCYP3, RP11-483E23.4, KRTAP4-12, FGF19, AC171558.3, MED15P5, RP11-81M19.3, RP11-126O22.1, ZSWIM5P2, AC011753.6, CTC-461H2.3,
UGT2A2, CTD-2060F24.1, RP11-505K1.1, RP4-583P15.14, ACTRT1, MIX23P2, GPR32, MESTP4, C1QL1P1, OLIG3, PIEZO1P2, NKAIN1P1, RP11-261B23.2, RP11-321E2.2, OR4K8P, RPSAP60, RP11-688H10.1, RP5-965K10.3, FEM1AP3, MED28P4, RP11-63K6.4, WBP1LP8, RP11-216M21.8, TMEM200B, MTND4P8,
RP11-528A4.3, IQCJ, NUP210P1, BCL2L12P1, RP11-758N13.3, OTOP2, CTB-60B18.6, RP1-249C1.1, TEX13B, RP1-203C2.4, ZNF646P1, NOSIP, TPMTP3, PTCD2P1, OR10B1P, PVALEF, LINC02914, RPL7AP69, RP4-680D5.4, RP11-72M10.7, RP11-293B20.2, RP11-21I4.2, PTP4A1P2, HMGN2P16, OR7E16P,
RP13-150K15.1, RPS4XP23, CFAP53P1, RP11-524L6.3, OR4H6P, CYP46A4P, AC093698.4, PRNT, RP11-793L10.1, MTND4LP12, HAUS8P1, XGY1, CLDN17, RP11-644F5.12, RARRES2P11, CDH22, AC079776.6, RP5-930J4.5, PPP1R2C, VTA1P1, RP11-140I16.2, ZNF736P1Y, RP11-758H6.1, GPHB5, MTCO1P43,
GOLGA6L16P, CTD-2315A10.2, RP11-307N16.7, RP11-278I4.1, RP11-448N11.1, RP11-288D15.1, USP17L9P, RP1-159A19.3, GU182360.3, RP11-16E18.1, AC008155.2, RAB28P2, TP53TG3GP, RFPL2, KRTAP13-1, CTD-2311B13.10, GJE1, METTL8P1, RP11-366N18.2, TRIM64DP, MTND6P7, CRYGB, OR8B10P, RP11-692N5.2, PES1P1,
DGAT2L7P, RP4-717M23.2, PRYP4, RP11-335L23.2, LHB, OR4D8P, RP11-465I4.3, CTA-326K9.1, RPSAP14, RP11-925D8.1, S100A5, AC073387.2, FEZF1, RP11-1217F2.9, USP17L14P, AC012354.8, USP17L16P, RPEP2, OR1M4P, RP11-63K6.5, RP11-76H14.5, FAM90A28P, AC079809.2, TRMT112P3, CGB1,
RBMY2BP, DEFB108C, BEX5, OR2W2P, RP11-631M6.2, ABCD1P3, DUX4L26, NOS2P1, CTB-60B18.15, HMGB1P38, OR5M6P, TAFA1, MTND6P24, BCAR1P1, RP11-632K21.6, RPL9P8, MTND6P12, ZNF519P1, HPRT1P1, MYF5, VWA8P1, CYCSP43, FBP2P1, GOT1L1, AP000457.2

Transcription factor: SIX6 (SIX homeobox 6)
